filamin binding (GO:0031005)
Mus musculus, miEAA, GO Annotations indirect mature

microRNAs (60):
- mmu-miR-1187
- mmu-miR-1198-5p
- mmu-miR-122-5p
- mmu-miR-146b-5p
- mmu-miR-15a-5p
- mmu-miR-1930-5p
- mmu-miR-1951
- mmu-miR-223-3p
- mmu-miR-23b-3p
- mmu-miR-24-3p
- mmu-miR-26a-5p
- mmu-miR-27b-3p
- mmu-miR-297a-5p
- mmu-miR-297b-5p
- mmu-miR-297c-5p
- mmu-miR-3095-3p
- mmu-miR-3113-5p
- mmu-miR-324-3p
- mmu-miR-329-3p
- mmu-miR-339-3p
- mmu-miR-340-5p
- mmu-miR-344d-3p
- mmu-miR-344e-3p
- mmu-miR-34b-5p
- mmu-miR-362-3p
- mmu-miR-362-5p
- mmu-miR-369-3p
- mmu-miR-374b-5p
- mmu-miR-374c-5p
- mmu-miR-410-3p
- mmu-miR-425-5p
- mmu-miR-466a-5p
- mmu-miR-466d-5p
- mmu-miR-466e-5p
- mmu-miR-466f
- mmu-miR-466f-3p
- mmu-miR-466f-5p
- mmu-miR-466h-5p
- mmu-miR-466i-3p
- mmu-miR-466i-5p
- mmu-miR-466j
- mmu-miR-466k
- mmu-miR-466l-5p
- mmu-miR-466m-5p
- mmu-miR-466n-5p
- mmu-miR-466p-5p
- mmu-miR-466q
- mmu-miR-467e-5p
- mmu-miR-467f
- mmu-miR-467h
- mmu-miR-511-3p
- mmu-miR-532-3p
- mmu-miR-669c-3p
- mmu-miR-669m-5p
- mmu-miR-677-5p
- mmu-miR-6951-3p
- mmu-miR-7013-3p
- mmu-miR-7078-3p
- mmu-miR-7116-3p
- mmu-miR-9-5p
